retinitis pigmentosa 66
Homo sapiens, GenCC gene-disease validity submissions

Identifier: MONDO:0014093

Genes (1):
- RBP3 (retinol binding protein 3): strong (autosomal recessive, Labcorp Genetics (formerly Invitae)) PMID:9614228 PMID:19074801; strong (autosomal recessive, G2P) PMID:19074801 PMID:25766589; strong (autosomal recessive, PanelApp Australia) PMID:19074801 PMID:25766589; strong (autosomal recessive, LiferaOmics) PMID:9614228 PMID:19074801
